# SMAD2 (SMAD family member 2)

Organism: Homo sapiens
Source: RegNetwork

Targets (190):
NKX2-1, RHEBL1, STAG1, LAMA5, TGFB3, E2F4, BAZ1A, TRIM62, SMAD2, FOXH1, NCOA6, ST13, PAK1, IRAK2, SMAD6, STUB1, ZFYVE9, EEF1A1, SMAD9, OS9, NUP214, GTF2I, PIAS3, KHDRBS1, LEF1,
PEX19, PSG9, ZFYVE16, KPNB1, GATAD2B, SMURF2, RHOJ, EID2, BTBD2, RASL12, PPP2R1A, TOB1, RAB38, ACVR1, DCUN1D1, SKP1, SMAD4, HOXD13, ANAPC10, PRKAR1A, SQSTM1, CSH1, RPS14, STAMBP, RANBP9,
DENND2B, PITX2, NUP153, TP53, ANTXR2, MAPK9, PPM1A, HGS, BRCA1, SMAD7, MED6, LEMD3, CDC40, SMAD3, CYP11A1, CUL1, SKI, FBN2, C22orf46P, AFDN, PSAP, CTNNB1, TGM2, ABTB1, RARB,
ROCK1, HNF4A, RXRA, COPS5, USP9X, TFDP1, ARFGAP3, PAPOLA, LMO2, RBX1, PIAS4, ARHGEF6, RAN, UBA52, ZEB2, GRIPAP1, CDC27, ANAPC2, CREBBP, AXIN1, AP1B1, TGFB2, PARD3, RHOD, RBL2,
ZMYND11, CDK4, RBL1, GSC, NUAK2, CISH, NOTCH4, HOXA9, MEF2A, MYC, ZEB1, SNAPIN, RNF123, MAPK3, UBR5, PSMD8, RAB34, CDC16, CDKN1A, ANK3, DVL1, HDAC1, SKIL, SKP1P2, MAPK1,
PSMD11, CAMK2A, SNW1, ESR1, TNNT1, CUL5, ARL4D, NAGK, PAPPA, TSC2, HOXA13, AHR, KAT2B, EP300, RASD2, DYNC1H1, DNAJC7, STRAP, TGIF1, ZNF8, E2F5, ESR2, HUWE1, TNC, RPS27A,
GLI1, GLI3, RIT1, SP1, AKT1, ACVR1C, JUN, MAPK8, STAMBPL1, SKOR2, SNIP1, CDKN2B, SRI, ACVR1B, NFYC, MED15, PLIN3, FOXG1, ERBIN, DAB2, FOXO3, ZNF41, LHX9, NEDD9, RUNX2,
LITAF, TGFB1, TGFBR1, SNRNP70, EIF3L, TGFBRAP1, BCL2, TGFBR2, MEF2C, TP73, ZNHIT6, INSR, TBC1D1, DCAF6, HIPK2
